microRNA set: Otud6b
Species: Mus musculus
Database: miEAA, NPInter mature

microRNAs (14):
mmu-miR-10a-3p, mmu-miR-10b-3p, mmu-miR-1193-3p, mmu-miR-142a-3p, mmu-miR-15a-3p, mmu-miR-15b-3p, mmu-miR-16-1-3p, mmu-miR-1906, mmu-miR-1907, mmu-miR-195a-5p, mmu-miR-322-3p, mmu-miR-345-3p, mmu-miR-497a-5p, mmu-miR-683
